# PLK4

Organism: Homo sapiens
Source: Harmonizome dataset Kinase Library Serine Threonine Kinome Atlas
Set type: kinase
Association: substrate-kinase associations from high-thorughput phosphoproteomics data
Measurement: protein phosphorylation by PSPA

polo-like kinase 4. This gene encodes a member of the polo family of serine/threonine protein kinases. The protein localizes to centrioles, complex microtubule-based structures found in centrosomes, and regulates centriole duplication during the cell cycle. Three alternatively spliced transcript variants that encode different protein isoforms have been found for this gene. [provided by RefSeq, Jun 2010] (NCBI Entrez Gene Database, 10733)

Genes (100):
DDX20 AKT2 AKT3 PKP1 LYST PON3 MTDH FIGNL1 CCDC88A TERF2IP EIF2D ZBTB48 BCL7C RAF1 NAPA TNS3 TNS1 TJP3 ASCC3 DTX3L CAD MYOM2 CORO1C TOB1 TANC1
SYNJ1 IGF1R PDPK1 SRXN1 MAPK7 DDIAS GTF2I MYH9 SUGT1 ETFDH CPS1 DLC1 RASAL3 RUNX1 CLIP1 SH3PXD2B CKM HSP90AB1 EEF2K ZNF638 MYH11 MYH14 SF3A2 RANBP2 NFIC
CLMN PPHLN1 CDCA2 EFHD2 NEDD1 CEBPZ ZNF622 ABT1 FTH1 SPIRE1 CGRRF1 HK2 MAPT MAP4 NOTCH2 RGS3 RIF1 HNRNPA0 PPIA NECTIN1 SLC4A1 OSBP2 ANTXR1 ANTXR2 TRIP6
MTCL2 TOPORS MAST2 LCK NUMA1 MEAK7 SLC10A2 MID1IP1 RASSF1 RMI1 RRP1B GIT2 MAP4K3 RPRD2 KIF4B KIF4A RUFY1 PUM1 NAT10 NONO INPP5D MSANTD4 ANXA2 MYOZ3 CAMSAP3
